peptidyl-serine ADP-deribosylation
Sus scrofa, Gene Ontology annotations

The removal of ADP-ribose from ADP-ribosylserine.

Identifier: GO:0140290
Parent terms: is a protein de-ADP-ribosylation
Aspect: biological process
Evidence codes: IBA biological aspect of ancestor; IEA electronic annotation

Genes annotated directly (1):
- ADPRS (ADP-ribosylserine hydrolase): involved in, IBA; IEA
